Disease: achromatopsia 4
Species: Drosophila melanogaster
Database: Alliance of Genome Resources disease annotations
Description: An achromatopsia that has material basis in homozygous or compound heterozygous mutation in the GNAT2 gene on chromosome 1p13.
Identifier: DOID:0110010
Synonyms: ACHM4; GNAT2-RELATED CONDITION; GNAT2-RELATED DISORDERS
Parent terms: is a achromatopsia; is a Hereditary Eye Diseases
Evidence codes: IEA electronic annotation

Associated genes (1):
- Galphai (G protein alpha subunit i): implicated via orthology, IEA based on GNAT2 (Hsa), Gnat2 (Mmu)
